Organism: Mus musculus
Source: CellMarker 2.0
Tissue: Embryo
Condition: Malignant peripheral nerve sheath tumor

Marker genes (2):
- Sox10 (SRY (sex determining region Y)-box 10): experiment (PMID 34010628)
- Erbb3 (erb-b2 receptor tyrosine kinase 3): experiment (PMID 34010628)

Cell type: Neural crest cell, Embryo, Malignant peripheral nerve sheath tumor
Cell Ontology: CL:0011012
Papers: Stem-like cells drive NF1-associated MPNST functional heterogeneity and tumor progression. Cell stem cell 2021 (PMID 34010628)
